GO term: late endosome to vacuole transport via multivesicular body sorting pathway
Species: Macaca mulatta
Database: Gene Ontology annotations
Description: The directed movement of substances from endosomes to vacuoles by a pathway in which molecules are sorted into multivesicular bodies, which then fuse with the vacuole.
Identifier: GO:0032511
Synonyms: endosome to vacuole transport via MVB sorting pathway
Parent terms: is a endosome transport via multivesicular body sorting pathway; is a late endosome to vacuole transport
Child terms with annotated genes: protein transport to vacuole involved in ubiquitin-dependent protein catabolic process via the multivesicular body sorting pathway (6)
Aspect: biological process
Evidence codes: IBA biological aspect of ancestor; IEA electronic annotation

Genes annotated directly (1):
- VTA1 (vesicle trafficking 1): involved in, IBA; IEA

Genes annotated directly: involved in, IBA (7):
A0A5F8A6J7, CHMP4C, CHMP6, CHMP7, CHMP5, A0A1D5QK65, CHMP4B

Further genes annotated to more specific terms (6):
- VPS28 (VPS28 subunit of ESCRT-I)
- VPS25 (vacuolar protein sorting 25 homolog)
- PTPN23 (protein tyrosine phosphatase non-receptor type 23)
- STAM (signal transducing adaptor molecule)
- VPS36 (vacuolar protein sorting 36 homolog)
- SNF8 (SNF8 subunit of ESCRT-II)
